# asoxime chloride

Organism: Homo sapiens
Source: Harmonizome dataset CTD Gene-Chemical Interactions
Set type: chemical
Association: gene-chemical associations by manual literature curation
Measurement: association by literature curation

Genes (11):
ACHE BCHE CREB1 CYP2E1 FOS JUN MAPK1 MAPK14 MAPK3 MAPK8 RELA

Link: http://ctdbase.org/detail.go?type=chem&acc=C022870
